amino acid binding (GO:0016597)
Rattus norvegicus, miEAA, GO Annotations indirect mature

microRNAs (2):
rno-let-7d-5p, rno-miR-133a-3p
